Organism: Danio rerio
Source: ZFIN single-gene phenotypes, by affected structure or process
Aspect: molecular function

Genes whose perturbation gives this phenotype (1):
- dldh (dihydrolipoamide dehydrogenase): (decreased occurrence) dldh<cri3/cri3> (AB) ZDB-PUB-240821-5

Phenotype: 2-oxoadipate reductase activity
Catalysis of the reaction: 2-hydroxyadipate + NAD+ = 2-oxoadipate + H+ + NADH.
Identifier: GO:0047550
Parent terms: is a oxidoreductase activity, acting on the CH-OH group of donors, NAD or NADP as acceptor
